Organism: Homo sapiens
Source: miEAA, miRTarBase mature

microRNAs (72):
hsa-miR-100-3p, hsa-miR-10a-5p, hsa-miR-1227-3p, hsa-miR-125b-5p, hsa-miR-129-5p, hsa-miR-1827, hsa-miR-1910-3p, hsa-miR-215-3p, hsa-miR-221-3p, hsa-miR-2467-3p, hsa-miR-26a-5p, hsa-miR-298, hsa-miR-3148, hsa-miR-3202, hsa-miR-323a-3p, hsa-miR-329-3p, hsa-miR-340-3p, hsa-miR-3614-5p, hsa-miR-362-3p, hsa-miR-3672, hsa-miR-3680-5p, hsa-miR-3714, hsa-miR-377-5p, hsa-miR-3926, hsa-miR-3929,
hsa-miR-3941, hsa-miR-4252, hsa-miR-4257, hsa-miR-4478, hsa-miR-4496, hsa-miR-4533, hsa-miR-4649-3p, hsa-miR-4684-5p, hsa-miR-4755-3p, hsa-miR-4775, hsa-miR-4786-5p, hsa-miR-485-5p, hsa-miR-490-3p, hsa-miR-5006-5p, hsa-miR-5007-5p, hsa-miR-5009-5p, hsa-miR-548c-3p, hsa-miR-5691, hsa-miR-5699-5p, hsa-miR-590-3p, hsa-miR-603, hsa-miR-605-3p, hsa-miR-6086, hsa-miR-619-3p, hsa-miR-6500-3p,
hsa-miR-651-5p, hsa-miR-6511a-5p, hsa-miR-665, hsa-miR-6771-3p, hsa-miR-6773-3p, hsa-miR-6805-3p, hsa-miR-6807-5p, hsa-miR-6812-3p, hsa-miR-6827-3p, hsa-miR-6849-3p, hsa-miR-6864-3p, hsa-miR-6884-5p, hsa-miR-6889-3p, hsa-miR-7160-5p, hsa-miR-766-3p, hsa-miR-769-3p, hsa-miR-769-5p, hsa-miR-8055, hsa-miR-8485, hsa-miR-874-5p, hsa-miR-92a-3p, hsa-miR-93-5p

microRNA set: NUP205
